Organism: Homo sapiens
Source: Alliance of Genome Resources disease annotations
Evidence codes: IEA electronic annotation

Associated genes (2):
- OGDHL (oxoglutarate dehydrogenase L): implicated via orthology, IEA based on Ogdh1 (Dme)
- OGDH (oxoglutarate dehydrogenase): implicated via orthology, IEA based on Ogdh1 (Dme)

Disease: Yoon-Bellen neurodevelopmental syndrome
A syndrome characterized by onset in the first decade of highly variable neurodevelopmental phenotypes including global developmental delay, intellectual disability, seizures, hearing and visual problems, and ataxia that has material basis in homozygous or compound heterozygous mutation in the OGDHL gene on chromosome 10q11.23.
Identifier: DOID:0070468
Synonyms: YOBELN
Parent terms: is a autosomal recessive disease; is a intellectual disability; is a syndrome; is a Developmental Disease
